GO term: strictosidine synthase activity
Species: Arabidopsis thaliana
Database: Gene Ontology annotations
Description: Catalysis of the reaction: 3alpha(S)-strictosidine + H2O = secologanin + tryptamine.
Identifier: GO:0016844
Parent terms: is a hydrolase activity, acting on carbon-nitrogen (but not peptide) bonds
Aspect: molecular function
Evidence codes: IEA electronic annotation; ISS sequence or structural similarity; TAS traceable author statement

Genes annotated directly (2):
- AT1G74010 (Calcium-dependent phosphotriesterase superfamily protein): enables, IEA
- SS3: enables, ISS PMID:10777701

Shown not to apply (13):
- AT3G51440 (Calcium-dependent phosphotriesterase superfamily protein): enables, TAS PMID:19121120
- AT3G51450 (Calcium-dependent phosphotriesterase superfamily protein): enables, TAS PMID:19121120
- AT3G57010 (Calcium-dependent phosphotriesterase superfamily protein): enables, TAS PMID:19121120
- AT3G57020 (Calcium-dependent phosphotriesterase superfamily protein): enables, TAS PMID:19121120
- AT3G57030 (Calcium-dependent phosphotriesterase superfamily protein): enables, TAS PMID:19121120
- LAP3 (Calcium-dependent phosphotriesterase superfamily protein): enables, TAS PMID:19121120
- SS2: enables, TAS PMID:19121120
- SS3 : enables, TAS PMID:19121120
- SSL1 (strictosidine synthase-like 1): enables, TAS PMID:19121120
- SSL2 (strictosidine synthase-like 2): enables, TAS PMID:19121120
- SSL3 (strictosidine synthase-like 3): enables, TAS PMID:19121120
- SSL4 (strictosidine synthase-like 4): enables, TAS PMID:19121120
- YLS2 (Calcium-dependent phosphotriesterase superfamily protein): enables, TAS PMID:19121120
